# primary ciliary dyskinesia 20

Organism: Rattus norvegicus
Source: Alliance of Genome Resources disease annotations
Evidence codes: IEA electronic annotation

A primary ciliary dyskinesia that is characterized by autosomal recessive inheritance with outer dynein arm defect, infantile onset of chronic sinopulmonary infections, and variable occurence of laterality defects and has material basis in homozygous or compound heterozygous mutation in the CCDC114 gene on chromosome 19q13.

Associated genes (1):
- Odad1 (outer dynein arm docking complex subunit 1): implicated via orthology, IEA based on ODAD1 (Hsa)

Identifier: DOID:0110625
Synonyms: CILD20; CILIARY DYSKINESIA, PRIMARY, 20, WITH OR WITHOUT SITUS INVERSUS; ODAD1-RELATED CONDITION
Parent terms: is a primary ciliary dyskinesia
